Organism: Homo sapiens
Source: Harmonizome dataset JASPAR Predicted Human Transcription Factor Targets 2025
Set type: transcription factor
Association: target gene-transcription factor associations predicted using known transcription factor binding site motifs
Measurement: association by computational motif search

Genes (2500):
H4C15, ASMTL, PPAN-P2RY11, TTLL8, SERPINF2, LINC02762, TSPYL2, VAMP7, ZNF574, DHDDS, LDB2, NPRL3, GOLGA6L7, MAGEB17, CAPZB, STON1-GTF2A1L, SIGLEC8, SPANXA2, CRLF2, ALPK3, ECHS1, KRTAP2-2, CHRNG, DMBT1, HSPA12B,
GKN1, GUCA1ANB-GUCA1A, TESMIN, RBCK1, STK4, OR6B2, OR1D5, PLEKHF1, OLFM4, MLXIPL, CADM4, AKR1C1, ASNS, PRR23D2, CGB5, FXYD1, CCL28, ADNP2, AURKAIP1, KRTAP2-3, PRR20E, SLC39A13-AS1, SULT1C4, MFNG, TMEM259,
GGA3, SGK3, CRYBB1, IST1, TINAGL1, OR1E2, UCN2, PDCD1, SLC22A24, VTA1, TAGLN2, CSF3, COMMD9, MAP3K13, ACOXL, SIGLEC1, MAGEC1, STK33, NLRC4, PAM16, ARHGEF16, RNASE3, SPAM1, TSPAN4, YIPF2,
TIMM29, TAFA1, SCAF1, H3C7, ZNF133, PGPEP1, COL20A1, TBX4, GALNT15, PRKCA, ZNF679, ATXN1L, RHOD, CYP4A22, RRAS, MIA3, AMER3, PCGF5, CLCF1, GNAT1, SBNO1, TMEM134, SBSPON, XKR3, MEIS3,
TNNI3, HRNR, CENPVL2, CALHM1, SDF4, KCNQ2, RNF112, HNRNPCL4, CDH19, CDON, NPPC, ZNF655, VNN1, CEMP1, DUT-AS1, TECPR2, SLPI, CINP, TBC1D3G, HPGDS, TOP1MT, OXR1, BCAM, PDE8B, OR52B2,
CNRIP1, PRKD2, NAT8, ACY3, CTNNBIP1, IL3RA, ARL17B, NRAS, STPG3, LCT, PLEKHM1, PPP3CC, SYS1, SSR4, FBLN2, QRFPR, OR4K3, GOLGA6A, SMG1, PDLIM2, FOXRED1, NANP, MXD1, CALN1, NRBP2,
CD79A, RERG, SRPRA, RGSL1, PRSS21, SSTR3, SERPINE1, CARD14, UTP15, SPANXB1, ANKRA2, KIAA2012, ADGRG3, LRRC14B, FUNDC1, ZNF317, DEFA6, SCGB1D1, OR4C46, S1PR4, SFTPA2, CD8A, SIRPB1, WDSUB1, NIBAN3,
LRTM1, KCNIP3, SGPP2, NYAP1, GOLGA6L2, H2AC19, NEDD9, HIGD2B, DCTN2, NTNG2, NELFE, BBS4, SKIC2, KCNH8, SNRPA, SERPING1, SHISAL1, GAB4, POLH, XPO5, HPCAL1, COX7A1, PPP2R5C, TP53INP1, CPNE5,
USP17L30, USP17L28, USP17L22, USP17L23, USP17L20, USP17L5, USP17L29, USP17L26, USP17L27, USP17L24, USP17L25, USP17L15, SLC20A1, MOCS1, GPR119, DSPP, NPSR1, TARP, UQCC2, PRKCG, RASIP1, ATP2A1, PPM1N, STMN4, PCDHGA1,
SACK1G, TRIM59, ARR3, TMEM140, VDAC2, OR52K1, CRELD2, KRT86, OR1E1, ARG2, KRTAP10-11, CEACAM5, KRTAP10-3, NKPD1, KDELR3, TMOD4, SEC14L5, PRKCSH, ERAP2, DNAJC1, FMNL1, SV2B, SGSH, EFR3B, USP17L13,
DNAJC5, TNFRSF1A, PLLP, PHOSPHO2, PPP1R12C, KLHL23, DNMT3L, AMT, CD96, MAGEB5, ANKUB1, CRB2, AKAP6, OR52D1, BDKRB2, PIM3, PRELID3B, AGA-DT, ELP3, NQO2, DEFB124, SLC16A3, PPARA, MAGEB3, ZNF70,
KLK12, BTN2A2, GPR42, ADO, CHCHD4, PFKP, SPAG4, PILRA, TMEM43, ZNF529, PHOX2A, ITM2C, TMC8, STON1, MESD, ZBTB7B, KCNJ12, CILP, IRF2-DT, TEKTL1, ENTPD7, PHYHIP, OR51I1, GALP, FIBCD1,
SOHLH1, CCL16, SYNM, PPY, CORO2A, ALPP, BACC1, CALB1, ALDH6A1, NLRP8, CBLN4, PSG6, CYP2J2, NFE2, PIKFYVE, COPZ1, ASIC3, TNFAIP2, RNF103-CHMP3, NIPSNAP3A, SOAT1, TSKU, MTOR, NAPRT, ASPSCR1,
MRPL30, RPL23, PKMYT1, ZNF620, ZNF619, SQSTM1, KIRREL2, PRAMEF26, PAPLN, SCART1, SELENOO, LHFPL7, FOXO4, RTP2, SPPL2A, MS4A18, MAGEA2, NDRG4, HLA-DOA, KIF18A, ANGPTL6, METTL15, SYNDIG1L, SLC23A1, MLLT1,
MIPEP, FDX2, DHRS11, CLYBL, SYTL4, PMS2, FLII, P4HA2, LRIT2, AIMP2, ZKSCAN2, OR52E8, TSPO2, GOT2, MEFV, HILPDA, LY6G5B, NOL12, MUC2, ZBTB5, CACNG8, SPINK13, ATP6V0C, DHX34, B3GNT8,
STK24, SYTL1, SLC25A2, OR2T5, C5AR1, FAM25G, OR6A2, DVL1, PKN2, CEND1, CREG2, ASF1B, LRRC25, OR9G4, TSR2, ASDURF, GABRB2, FANCC, GINS1, ABHD12, RNFT1-DT, ATP5F1B, ZNF672, BOLA2B, BEX5,
RAC2, PEA15, TPSG1, RANGAP1, RNF223, COMTD1, PYGM, THSD4, ZNF22, SLC2A6, FUT3, GMEB1, PHF19, SIRPD, LMNB2, CABP7, ZNF705G, ABRAXAS1, SCGB1C2, DNAJB12, ARHGAP36, PRPF6, SLC30A4, FCRL6, RIOK2,
RUNDC3B, LGALS7B, OR10X1, FAM50B, USP17L4, TRIM31, NPEPL1, PITPNB, CCDC87, CYP26A1, RASL10A, POLR2F, CCS, UNC119, GNG14, CDCA5, ALMS1, PCYT2, ZFPL1, CCL21, KRTAP21-2, CCDC141, USP17L10, DSEL, RGS9BP,
TARS3, NTN5, ZNF623, MAPK13, PPP1R7, DNASE1L2, GDPD3, OR6X1, RASSF3, HLA-DRB1, SYT15, ZNF844, SFRP2, FGF10, CCL17, TBC1D28, MMP16, GPR149, DROSHA, HDGF, USP17L21, MMP19, USP17L19, PALD1, USP17L17,
USP17L12, USP17L11, USP17L18, IFNA2, DOK7, CEACAM6, AVPR1B, KRTAP10-2, POGK, KCNK5, ACD, ELANE, PAQR8, PODN, SPAG5, OR56A5, SMIM5, CLIP3, PTP4A1, LINC02560, STOM, BDH1, PPP6R1, PIGW, OR5AL1,
EEF2KMT, PARVA, RAB33B, AQP12B, CCAR2, DQX1, EFHC1, BPIFA3, PDE10A, EPS15, MARVELD3, UGT1A9, EPS8L3, ZCRB1, HGFAC, RASSF8, ZBTB40, ZNF502, CDS2, TYROBP, ITGA6, PSG4, IGSF8, CDHR5, C4BPA,
CORO2B, FBXL15, YIF1A, FERD3L, S100A4, S100A3, BSN, SBNO2, UCN, SLFNL1, ZNF677, SFXN4, CACNA1F, MATR3, PRR16, GCA, CATSPERQ, SMIM15, POU6F2, LCN2, ABCA13, TAS2R42, SMIM7, AIF1L, DNMT3B,
PCMTD2, PDXK, PPIH, MKRN1, SMIM24, PLRG1, DEFB116, FHL5, GDNF, CDK5, OR6K6, DESI2, BEND5, SPRR5, OR2T34, SERPINB1, FBXO40, LAPTM4B, PSMA3, SCGB3A1, ADCK5, SLFN13, RLBP1, TMEM263, QARS1,
BEX4, KLHL10, SPANXN1, SLC29A4, NBPF4, CYP17A1, B3GNT7, HSD3B1, AMN1, ZMAT4, ZNF177, CDH15, MAN2A2, ARL6IP1, TMEM210, PBX2, WSB2, FABP6, KREMEN1, NINJ1, SLC5A1, STX1A, DHX40, LSMEM2, DAAM1,
RICTOR, ENTPD3, CST4, AZIN2, AK2, NCAM2, PADI2, RNF32, ZNF185, CELF3, GAST, YPEL5, TCAP, IP6K2, LRRK2, ODF2, RFC4, RPS6KL1, ADRA1D, PXDN, KRTAP12-2, STK38, ORAI1, DRAM2, DPYD,
FXYD6-FXYD2, PI4K2A, CFP, GAS2L2, ISL1, REC8, TOPAZ1, ANKRD35, SP6, MOGAT3, GHRL, UROC1, SPCS1, PEDS1, TMEM276-ZFTRAF1, ZPBP, TMEM258, TPPP2, FADS2, ZNF296, TFR2, NOTUM, CD5, PRRT3, ZDHHC3,
DCD, SLC29A1, CLIC6, SLC28A1, KRTAP4-8, NPS, CENPT, SCN5A, MICALL1, SLCO4A1, SLC48A1, GOLGA6L6, ADGRA1, OR1J1, GLIS2, SUSD3, RSPO1, GOLGA6L1, USP6, PPP4R3C, GOLGA6L24, GOLGA6L26, TBXA2R, LRTM2, EPX,
KLHL29, CDC23, IGFN1, ADAM33, ABCC3, PIGR, SLC22A11, RPL28, GOLGA6L10, BTBD1, PLAAT4, ERVV-1, MDGA2, PCDHGA3, NBAS, SCT, LYSMD4, MCTP2, ALOX5AP, SLC7A6OS, CHML, SENP8, OR10Q1, WNK1, NRBF2,
PRMT7, PRR23C, CCSER2, LRBA, PHTF1, PCCA, MRPS35, TTR, HIP1R, SERPINA3, ODF1, INSIG1, ELF5, GLP2R, STAC3, ZNG1F, LINC02210-CRHR1, CITED1, CHI3L2, SMIM21, PRSS8, BRD1, JMJD8, PLA2G4C, EXOSC4,
ARL6IP4, KRTAP4-1, SLC46A1, BCAR1, ARMCX5-GPRASP2, OR5M8, FMO4, CFAP210, GALNT17, DLGAP3, RSPH9, EZR, MYO15A, BASP1, TICRR, GADD45A, MUC17, LHFPL3, SSX5, FSD1, TAS2R8, RAB13, TXNDC5, GUCA1B, PYCR1,
CLDN2, GRK2, SEPTIN3, WHRN, ERH, NOAZFP, TMED1, DKK4, MFSD6L, TBCB, ITLN1, NATD1, SERPINC1, GIT2, RBP7, BOLA3, RTP5, WRAP53, MMP28, RPUSD3, SLC16A6, TIRAP, SPOPL, GLS2, DNAJC5B,
CREB3L3, SELENOP, TPRX2, SMIM44, SPDYE8, ARK2C, OR1R1, SMPD1, PRPH2, CMC4, YTHDF2, CCNO, KCNK16, FXYD3, ANKRD45, DPYSL2, MCOLN1, PNMA2, NXPH4, NANOS3, LCE1D, SLC33A1, RTCB, RER1, LENG8,
VPS72, ANGPTL8, TRAPPC8, CCL19, MTFR2, SYNE3, CRABP2, CCNF, PPP1R3G, COX14, WNK4, EIF2S2, ANK1, TGFB1, POLR2J3, C1QTNF4, ARHGAP18, FBXO21, LAMTOR5, ZNF225, CENATAC, SOFU1, SNW1, ZNF142, SNAPC1,
VANGL1, IGFBP5, KRT14, BPIFA1, NUDT19, EPS8L1, ACHE, PANX3, ZNRD2, FAM90A10, FAM90A19, SIGLEC14, LYL1, KCNS2, KRT38, NKD2, MYO1H, GNRHR, GNAO1, NDUFA7, SIGLEC5, NDST1, OR52E6, SLC25A6, RTL6,
ALOX12B, IFNW1, PRR30, SERPINA4, SERPINA5, QSOX1, ZNF212, SLC34A1, RBX1, CLCN1, RTN4R, GABRA4, OR2AG1, PPARD, HTRA4, TBCE, RCAN2, UBXN10, HTR1B, PROK2, ZNF544, KNCN, ZNFX1, ZNF816-ZNF321P, OR8K5,
ROMO1, BCHE, ZNF816, ARHGEF1, TBC1D3K, FOXI2, AP1AR, FPGT-TNNI3K, MGAT4B, FAM237B, BUB1B-PAK6, TBC1D3E, SYSRN, GOLGA8G, SPRYD3, SLC7A6, SLC11A1, MATN4, PCDHGB7, PTPRZ1, OR7G1, CD101, KRTAP5-2, PTCD2, NAA11,
HINFP, SLC5A2, PTPRK, CSAG3, UTP11, FMC1-LUC7L2, RBM20, KRI1, SPANXN5, HECW1, AGBL5, TSHR, MPZ, PDZD11, ATXN3, TUBGCP4, BLTP2, LINC02893, SLC38A1, SEC14L3, SYNPO, PRIMPOL, CREG1, KDM4E, LCNL1,
RGS10, DNAJB13, JPH2, ZNF827, MSRB3, FABP3, MLST8, ROBO3, SARAF, SMPDL3A, FAIM2, SHBG, ICAM2, HACD4, NPTX1, PPP2R3B, TMEM63A, CCL5, PTAFR, ZNF507, DAO, OBP2A, DLST, ITGB7, APOC3,
F2RL3, CST5, PLSCR3, GNA12, DPEP3, IL31, ADIPOQ, ZDHHC12, ZNF572, TACR1, MRPS31, CXCL13, PDE4C, MAP10, AGPS, IGF2, PRR9, TMEM204, TAC3, SLC13A5, KRTAP19-8, SLC30A10, SMURF1, MTHFD1L, GYPE,
NFE2L2, ST8SIA3, SPDYE3, NIPA1, LRIT1, VPS54, TNPO2, FASTKD1, RAB3D, VPS28, CPXM2, PLAU, ARL14EP, MT1M, HMBOX1, TRAF6, INTS9, FAM181A, BMP2, CRIP3, OGN, ADGRE1, HABP2, HSPA5, GPR37,
RAG1, ZNF398, TOR2A, SRP68, EFNA2, PHB2, ZNF287, MRPL1, PNPLA5, EMG1, TUBB, MT1E, SYNGR1, B3GNT3, LACTBL1, ALG1L2, HAP1, TRIML1, CDH18, GPNMB, SHCBP1, SFXN5, PNMA6A, MRPL4, POLR1B,
TAS2R31, GDF10, PTRHD1, MS4A5, H2AC11, ACOT13, TDP2, UAP1L1, SPOCD1, GP5, MMP11, PKD1L1, PLEKHG4B, PRSS16, NDUFAB1, CYB5B, LTB4R2, HNRNPH2, GHRH, PRDX2, KIF24, PHTF2, PPP1R13L, ADCY5, ADCY10,
PRNP, USP37, GALM, RBM15, NIPAL4, ARPC4-TTLL3, CHURC1-FNTB, SSH2, MCRIP2, SPRR2B, A1BG, UGT1A3, MC1R, KRT6B, KRT6C, SHOX, CIMIP4, CAPZA1, DNAJB5, PRRC2C, VILL, STRN, MIEN1, GLYATL2, SEC24C,
PSG8, CAMK4, SDCBP2, AASDH, APOL3, FAM110A, FOXN4, S100A7, GSN, NPIPB8, KIF16B, SLC36A2, CDH26, TPO, RAB26, OR51F1, SMARCD3, KNDC1, ARHGAP15, ATRIP, ANKRD30A, HTR6, CATSPER1, MT1G, ZBTB32,
GIMAP7, ADM5, IRF9, SRGAP1, HSD17B1, HSD17B4, ZNF546, POLM, EI24, KNOP1, CASP12, ARSI, RGS7BP, SEMA3F, MCAT, RNF222, NDUFB8, CKMT2, PALM, KANK2, USP17L1, CCNG1, CEMIP2, STUM, OR5B3,
ENDOV, CPSF2, ARFGAP3, KLHL31, WSCD2, ARL14EPL, LGALS9C, OR5D14, HSPB9, FTCD, COX16, PEX2, STARD3, ATP6V1G2, KCNQ1, IL20RA, PIK3R4, SGCD, PARP10, GNAT2, UBP1, PDIA2, SLC5A9, SPATA22, ADGRG5,
MEAF6, PATL1, CORO7-PAM16, AMIGO3, WFDC13, DNAJA3, FMNL2, AACS, TAS2R4, DNAJC30, GFUS, BUD23, MPHOSPH9, HSPB2, ADAM21, SLC37A3, SYNJ2BP, THAP10, OR51G1, IFNA5, SYNJ2BP-COX16, HSP90AB1, SMIM26, TRPC4AP, BAHCC1,
PXMP4, TFB2M, ARHGAP23, GALNT11, REEP4, CNST, PXDNL, CYP2F1, IFNLR1, SAMD11, DOK3, INSC, TULP4, GALNT8, ASPA, ZNF45, CD9, XRN2, TSTD1, INMT, NMBR, CGB2, RASEF, GEMIN8, NLRP4,
IL23A, TXNDC11, CENPL, ARHGEF10L, CEP295NL, SOCS5, ST6GALNAC6, RIPOR1, EPRS1, MIURF, ACSS2, LRRC3, RIPPLY1, UGDH, FXN, SCD, VPS25, RORC, IL12B, OXER1, INTS8, GZMH, RNF121, TICAM1, DZIP3,
DLL4, IVL, FASTKD4, OR5K2, TMEM230, GC, ERVW-1, GARIN5B, XNDC1N, SERPINB9, EAF1, CEACAM16, FGF17, CHRNB1, TIMM9, HADHB, TUBE1, KIAA0586, PGLYRP3, MYH3, CCER2, ATRN, CGB3, ADPGK, KLK2,
COPS6, DVL3, DKC1, HMGB1, ENG, MPP3, ADH7, SLC9C1, TRIM77, ADTRP, XDH, MTMR9, LY6G6C, TP53I3, GRIA4, COX7B2, CCDC183, LIMCH1, CALHM3, HS3ST5, GGH, RCN3, TAS2R13, NEU4, OR1A2,
LILRA1, HOXC6, MED26, SLX9, BMPER, MROH7, ENTPD1, MKRN2, TBC1D26, LIMS3, COMMD3-BMI1, PLA2G15, PPARG, MYH14, POLD1, MFSD8, OR6F1, GPR32, YARS1, RIMOC1, DLGAP1, RASA4, N4BP2L2, ISYNA1, TNP2,
NKX1-1, SPANXN4, DAPK1, PAGR1, TSPAN32, ISCU, MYCT1, CPT1B, PPP1R11, ACTL10, CDC50A, ZNF724, CSP2, ITGA7, GABBR1, SOS1, BLOC1S1, TSLIG3A, ENO2, ZNF701, ZNHIT1, IFIH1, CHRM4, CIRBP, KRTAP4-2,
B3GNT2, LIPH, TMEM235, TMEM233, GPR83, TEX261, MINAR2, ARMH1, KRTAP10-1, SLC25A34, DEFA4, KRTAP17-1, DYDC1, SMIM22, CEP70, TGM1, RAB7B, METTL14, FN1, RNF2, PEX19, OR4C3, OR1A1, FGF20, OR10AD1,
SEPTIN12, RNF175, HHLA1, OTC, LRRC43, FBXO39, WFDC10B, XPO7, PITX3, ELMOD1, MRRF, ZNF260, DNAAF3, TCEAL7, MYO16, RPGR, ADAMTSL2, ATXN2, ZNF814, AKR7L, LCE1C, RBM18, CDY2A, ERBB4, OAS1,
OR2Y1, DMBX1, GPATCH8, SH3D19, UGT2B4, CMKLR1, AP1G1, CEP85L, ST6GALNAC5, PEX39, CHST13, GOLGB1, ZNF57, SOWAHD, SLTM, PRSS54, CLCA2, MAVS, EIF3J, SLC38A10, GK, DHRS4, ZNF692, LCN15, GUCY2D,
SUSD1, GNAI3, PIWIL3, CASP10, GINS3, SH3BP2, PPP2R2B, ELOA, GATD1, CPLANE1, STRC, PPP1R27, GRIN3B, CLEC4M, CACFD1, PTGES3L-AARSD1, C4BPB, FRMPD4, MSANTD4, NTMT1, ATF3, PTGES3L, LRRC55, RUNDC1, TTK,
SRPK3, BLM, CYP2C9, GASK1A, TAGLN, ADCY8, CYTH2, LHX3, OR10J5, ZKSCAN7, PUS1, ZC2HC1A, HMGA2, TMEM52B, CD36, PLCE1, OGFOD2, CYSRT1, ITPA, DGKZ, ZNF35, UXT, UBE2S, PPP1R10, PNMA3,
SMAP1, RBBP9, CCDC17, PGRMC1, WBP1L, OR52E5, SHROOM1, ABCC12, AJM1, DRC11L, SPG21, HERC3, AMIGO1, ZMYND10, PSMB11, OR2AP1, ETS1, APRT, APOL1, INPP5K, CEACAM21, AP3S2, IQCB1, SLC10A6, SLC10A5,
GPA33, GRPR, DNAJA1, CUBN, APTX, GLCCI1, OR6C70, ABCC6, PLEKHG6, CCDC120, OR5M9, TMEM260, SLC1A1, SLC2A5, GK5, PTH1R, PABIR2, SEPTIN5, TMEM275, CENPVL1, OTULIN-DT, SYP, PRR23B, POLR3H, TMEM208,
CAMK2B, ACLY, GREM2, OPN1LW, CHRDL2, METTL21A, CNTN2, STEAP1, FTSJ3, TRPV2, ARHGAP11B, DIRAS3, SSTR5, BMP8B, DMAP1, MC4R, PINLYP, OSTN, DPCD, OR52R1, STX16, ODAD4, NOPCHAP1, ARHGAP11A-SCG5, GOLGA8F,
OPTC, PRAMEF7, ADGRL2, SCN1B, NFKBIZ, KBTBD3, FCN2, TAS2R46, RASGRF1, CSNK2A2, MRPL23, SBF1, TREML2, SHISA5, BAAT, RPLP2, FCGBP, TCF7L2, PRICKLE3, FAM24B, SNRPG, ZDHHC15, ZNF436, OAF, CPAMD8,
JRK, NFIA, PEAK3, ERLN, HOXA2, TP53I11, POU2AF1, TMEM69, KRTAP5-11, OR10W1, SH2D3A, ACKR4, ZNF736, COL5A2, GRAP2, ETF1, CDCP2, TMEM184A, SBF2, TREML1, S100A5, ZNF518B, CTNNAL1, CA4, FOXA2,
ZNF665, LRRTM3, MAX, MAG, ZNF511-PRAP1, HAL, SLC41A2, CLDN19, SKIC8, AGAP2, TEX11, DNASE1L1, PHLPP1, BPIFB2, ATP6V0A1, ZWINT, TMIGD2, CACNA2D4, GATAD2B, ALLC, DIDO1, TTF2, ORMDL3, EYA3, SCIN,
KRTAP12-1, RNASE7, KRTAP5-7, OR5AR1, JDP2, HEXA, DLAT, DSG4, SERPINE2, MAGEA9, ZNF506, MYO7B, ARAP3, NDUFS2, PCDHA4, LTBP3, PIK3AP1, IFNL2, RMND5A, ZNF607, ANO7, KLHDC7A, DUSP8, VPS13C, CNGB1,
KRT37, XRCC5, PLA2G12B, MCCD1, NIPAL2, SLA2, ANKRD62, WDR77, CLCNKB, RNF141, HOMEZ, DBNDD2, LYPD6, RPP21, CRIP2, TMEM71, CYP4F11, TRPV4, SIRT7, ZDHHC6, PRSS41, EHD3, MAGEA8, DDX47, CAPN14,
LDHAL6B, TTC7A, DPP4, ZNF526, EOLA2, CENPVL3, OPA3, SYT6, POU4F3, MRPS6, P2RX1, POU6F1, RHOT1, ANKRD65, OR9A4, EFCAB6, LRPAP1, KCNK7, MRPL43, OR3A2, HLA-C, MT1A, XIAP, CLCA1, CLN3,
DPH6, IRX6, NPC1L1, CEP57, GPRIN1, GNRH1, NAPG, CCNE1, KAT7, ZNF618, LY6G6F, NSMF, OSBPL2, HPDL, PPP1R9A, SMAP2, ATP11A, GPR4, RPS12, CDK4, CDK5R2, CCR5, ID3, FGFBP1, MUC3B,
TBC1D31, UFL1, PGGHG, CCDC32, CFAP92, CCNYL1B, KRABD2, SYT7, LYZ, VAV3, KIFC2, SLC45A4, DSC3, CCDC182, ZFP14, APBB3, TMED3, KIF7, NUDT16, SYNE4, HEATR5B, RABGGTA, GTSE1, VIL1, VAX2,
ARIH1, MGAT5B, MT1H, KRTAP10-5, FGF16, GPATCH11, PPP1R3E, ALG12, GALNT9, RHOG, SET, FGF5, RBPMS2, SLC43A1, STX4, STC2, KCNE3, GLIS1, ZNF616, SNX3, HSD3B7, INTU, UST, EPPIN, ARHGEF7,
LAPTM5, OR4N2, EPPIN-WFDC6, FCER2, FGGY, SLC9A4, ARHGAP12, OR2D2, ARMC12, SLC35A4, SMC6, MLANA, ZNF527, RETREG2, CIBAR1, MARCO, SKA2, MARK4, HPCA, EPOR, VTI1A, ISLR, MRTO4, WDFY1, SEZ6L2,
SOBP, OR1G1, POLR1E, EMC1, TRUB1, TBATA, ZNF696, ZNF354A, PARP16, ARRDC3, CSE1L, SWI5, RPL27A, CD300C, LRCH4, PNMA1, SSX4B, GOLGA2, TRIM66, FAM43B, ZNF25, RASAL2, LSM11, SLC25A1, KIF5C,
OPRM1, PRPSAP2, MTR, YJU2, ATP5ME, SMIM33, LORICRIN, PLA2G2C, GPR148, CBLL1, ABCB8, OR51S1, ANTXRL, DRD5, PLGRKT, FEN1, CYP2A7, HDAC7, KRTAP24-1, MPC1L, FCN3, NOL10, SGCG, BSPRY, KRT73,
S100A9, RDH12, TFPI2, EMC10, RAX, IGFL4, TERF2IP, RFESD, YTHDC1, NAPSA, CYB5R5, TMEM145, PLEKHO1, LYSMD2, CUL7, C1QL4, MYOF, SLC12A7, YTHDF3, GPR137, MOV10L1, MYO18A, CSF2, CYCS, THBS3,
TMOD2, DMAC2, SRARP, NPC2, CAB39, MTX1, TACO1, CCDC186, CGB8, DIAPH1, PHF21A, GSTT2B, SLC14A1, ODF2L, TM2D3, KCNK4, CUX1, TRMT2B, LMTK2, STOX1, CERCAM, PIK3R3, TK1, ANGPTL1, POFUT1,
MEIG1, FBLIM1, PSENEN, CCSER1, MAGEA4, PLAGL2, LDHD, SLC22A17, SNRPE, LRP10, PRRG2, FBXW12, SLC9A8, C1QTNF1, SPDYE16, TACR2, GTF2I, SPRR2E, KRTAP1-5, TMEM37, KLC3, CTXN3, HLA-DQA1, SLC29A3, BECN1,
FHDC1, PHOSPHO1, NFS1, MPZL3, PAFAH1B1, PAFAH1B3, XPO6, KRTAP4-5, GTPBP3, LRPPRC, TCL1B, CASP8, ZNF200, NPPB, SOX7, KLRC4, GOSR1, KLF17, OR1N1, PGP, CNOT1, TNPO3, ANO8, CTDSPL2, ANKRD40CL,
USF3, GARIN1B, CIMAP1B, QTGAL, ART5, SKA1, MMS19, LDLRAD1, SLC25A32, LYPD4, RGS2, DBR1, SLC4A8, RANBP3L, SNX30, S100A14, FATE1, RABGGTB, CERS6, TTLL11, PHC3, HSPB7, FNIP1, CALML3, FSTL5,
DMRTC2, MSANTD3, GNB2, PARD3B, SYMPK, DBI, DDX53, SPAG8, GAD1, NCK1, COPG1, STRA8, CCBE1, CABLES1, ABHD16A, GOT1L1, CFL2, KRTAP10-10, NHP2, NEO1, ZNF98, OR2A7, SCN4A, ENY2, IL9,
SEMA3D, HID1, TYW1, DDIAS, STX19, ATP5PO, STING1, RTL5, TEKTIP1, DONSON, CALR, TRPT1, UBXN11, RETN, LLPH, PEBP1, ZFHX2, ESYT3, RETNLB, NEK9, ZP2, UGT3A2, SLC7A3, PAQR5, PIN4,
PADI4, CHIA, NLRP7, PANO1, BLOC1S3, NDUFB2, NCR2, HSPBAP1, KRT78, RALGAPA2, CSH2, CSH1, SLC25A47, TNNI1, PLCG1, ZNF14, CAMK1, SPAG17, SLC25A10, NXPE3, NPHP1, MORF4L1, CNOT6, L1TD1, VSIG10,
FAM47E-STBD1, FASTKD3, SPATC1, RHCG, VN1R4, PUM3, PGAP4, PRAMEF33, ITGA4, ARTN, AAAS, ZNF114, VWF, PPIA, FGF1, PTPN20, SPRED2, ZNF846, PMM2, SBDS, MYOD1, PRAMEF15, LLGL1, SPATA32, KIF4A,
DEFB118, PTGDS, LMCD1, FARSA, MB21D2, CHRNB2, ZC3H15, LGALS3, TTC5, MUC20, LEMD3, ZNF347, KRTAP4-11, ACTBL2, SFXN3, SH3BGRL3, KCNJ8, UMOD, HORMAD2, ZDHHC8, LNX2, TNFRSF6B, INPPL1, ADAMTS4, NELL2,
PCDHA3, CATSPER4, POLR2I, SUMO1, UBLCP1, PRKCD, ZNF579, TLR5, CFAP43, FAM131C, GPR84, SOAT2, TMPRSS2, SLC1A2, FAIM, STX12, DPY19L2, NIPSNAP2, PEDS1-UBE2V1, SSU72L5, SLC17A3, KRT39, PDCL, ZFP42, KLK10,
TRIM58, CD52, ICAM3, CTAGE15, LPAR5, ARHGEF2, CHRM3, CDC42SE2, RTN4RL2, MSANTD1, PCBD2, ZNF765, SPACA5, HMG20A, SMAD4, ATOH7, LIMD1, S100A1, KCNE5, KCNIP1, BRMS1L, EBNA1BP2, ARHGEF10, ZNF232, SLC23A3,
ORAI2, MUC5B, LUC7L2, DRICH1, TRIM11, PRMT3, MPEG1, SLC6A1, PRTFDC1, ENPP5, TPRN, IL12RB1, RAB41, BRCC3, BRD10, RPS6KC1, MASP1, SLC49A3, SANBR, ZBTB7C, SMU1, RIBC2, PHF20, FCRLB, MORN4,
TRAPPC3, ZFP91, BCO1, ZC3HC1, CRHR2, PARD3, DCAF4, SRRM4, APBA1, RGPD5, VPREB3, PSD4, DYRK4, BMP1, CHD4, GPR75-ASB3, SMC1B, TPM1, CNFN, SNAP29, ATP1B1, BCL7B, NINJ2, DUSP16, ATP8A2,
HEATR6, ARHGEF3, SRC, ERI3, COL1A1, FRMD4A, ARMC9, TNFSF8, FKBP2, GIPC1, MARCHF2, CPEB4, PDSS1, CTSG, SLC17A8, CEL, DST, PCDHGA5, OR9I1, CAMTA2, GABRB1, COL18A1, PHLDA3, ENDOU, NPIPB15,
CAV3, MRPS22, SYCN, CCNJ, FUNDC2, EIF3D, LARP1B, IL33, PSTPIP2, ASTE1, ACADM, RNASEK, MYL4, STK35, LGALS4, MX1, ACVRL1, PPP2R3C, BUB1B, GSG1, ASPG, COL8A2, TNKS, CROCC, WDR82,
MUTYH, TIMM17A, PPOX, GPR132, COX8A, ABHD14B, DECR2, ST7L, SCN4B, GRAMD4, CFAP161, SAXO4, TOP6BL, TSNAX-DT, LIF, TMEM256, HNRNPAB, FBXO48, LRRK1, TIPE2, GAR1, TMEM205, DDHD1, ATP2C2, GAL3ST3,
ALDH18A1, CTNS, APCDD1L, SLC51A, POLL, DMWD, NLRP3, SNX13, MAP4K5, ATOX1, SOST, ZBTB26, SP3, ZFYVE28, PKN1, SHPK, TNFAIP8L2-SCNM1, ZNF107, UCP3, APLF, PCDHB3, SCO2, ARPC1A, OR4F15, PEMT,
ARHGEF5, BCL2L2-PABPN1, TIMCC, PIGA, ACR, ZDHHC19, PDZK1IP1, PIWIL1, SAMD10, OR9G9, PLN, LIN9, PI4KA, PLPPR5, SPACDR, H2BW1, WASH8P, SLC60A2, OTP, CSDC2, SLC38A5, SCNN1D, TRAPPC4, KLK9, RPS25,
THOP1, DNAJC19, STXBP5L, PALM3, PCF11, ABHD3, ROM1, FTMT, LANCL3, POLR1D, COL25A1, TSPEAR, TRIB3, NOVA2, MROH6, SEC13, PLXNB2, GRIA2, EML3, CES5A, IRAK1, SERPINA10, SLC6A8, RBM11, CT47B1,
SPDYE1, ZBTB10, MIB1, NPNT, KRT80, TUT4, RETREG3, RACK1, UPK3BL1, PPP1R26, SERPINA9, CCDC25, DEFB4B, LRRIQ3, NOX5, CXCR6, TRAPPC11, RBFOX1, PLA2G4B, LMF2, ACSM4, GLTPD2, MAN2B1, BARD1, ALG11,
RARRES1, SNX12, RAD50, RNF4, NPIPA2, NAA15, TRIM72, GPR27, MAN1B1, OSR2, RWDD4, WDR83, USP20, P3H4, MALL, PTPRE, FOSL1, FPGT, MAPKAP1, CCT8L2, CCDC97, TLR1, TLR6, RPL39L, OVOL1,
BEST3, PPP2R2C, C1QTNF9B, STX1B, MGAT4A, CENPX, GAREM1, LRRC51, BICDL1, GSG1L2, TUNAR, WNT2, LRRN4, LGALS13, RFPL4B, UVSSA, ASTL, MRPL14, CDRT4, ZNF425, TAS2R50, OR52L1, SETMAR, RAD21, CEP72,
FCAR, EIF3I, VPS37C, TRAF4, SETD7, SH3GL3, TBC1D3, BMP7, ACTL7B, NDUFA2, LIM2, MCM7, SSTR1, KATNB1, RNF215, NDRG3, PCOLCE, SLC25A13, OR51B4, TMEM183A, BARX2, PPM1G, EOGT, SMTNL2, RTL1,
GPR31, TPRA1, HPS6, C3AR1, CIMAP1C, FOXS1, FOXN1, PLA2G2D, MRGPRD, MPC2, EDC4, TRAK2, TBX1, COPS3, DCDC2B, IRGC, ATAD5, UGT2B17, SCFD2, ZNF248, THTPA, RABL3, KIAA1143, RNF224, PTCRA,
LONP2, DCAF11, KIF15, DEFB125, AREG, TCEAL5, GRIN2A, ATP8B1, UMODL1, CRIM1, KCNMB3, PAX8, CYP4A11, PCDHB9, DNAJC4, CCR6, OR8D2, UTS2, MRPL37, ALG10B, PM20D2, FAM107A, CEACAM1, NSMCE4A, ZNF521,
TNFRSF11A, CYREN, ZNG1B, OR8U3, CCDC71, CCNI2, MRPS7, FBXO45, DDX24, KLF4, FTH1, CALML6, KCNJ16, ATP6V0D1, ADAMTS14, KIAA1755, CCDC71L, CCDC136, LGR6, EPB41, MCM6, IFI27L1, EDAR, GGACT, ADA2

Gene set: RARA::RXRA
Link: https://jaspar.elixir.no/matrix/MA0159.1
